Organism: Mus musculus
Source: Gene Ontology annotations
Aspect: molecular function
Evidence codes: IBA biological aspect of ancestor; IDA direct assay; IEA electronic annotation; ISO sequence orthology

Genes annotated directly (1):
- Slc5a5: enables, IDA PMID:11431151; IDA PMID:11716040; IDA PMID:18372236; IDA PMID:32084174; 3 more

GO term: sodium:iodide symporter activity
Enables the transfer of a solute or solutes from one side of a membrane to the other according to the reaction: iodide(out) + Na+(out) = iodide(in) + Na+(in).
Identifier: GO:0008507
Synonyms: sodium/iodide symporter activity
Parent terms: is a iodide transmembrane transporter activity; is a monoatomic anion:sodium symporter activity
